autosomal recessive intellectual developmental disorder 5
Mus musculus, Alliance of Genome Resources disease annotations

An autosomal recessive intellectual developmental disorder that has material basis in homozygous mutation in the NSUN2 gene on chromosome 5p15.

Identifier: DOID:0081181
Synonyms: INTELLECTUAL DISABILITY, AUTOSOMAL RECESSIVE 5; Mental Retardation, Autosomal Recessive 5; MRT5; NSUN2-RELATED CONDITION
Parent terms: is a autosomal recessive intellectual developmental disorder
Evidence codes: IEA electronic annotation

Associated genes (1):
- Nsun2 (NOL1/NOP2/Sun domain family member 2): implicated via orthology, IEA based on NSUN2 (Hsa), Nsun2 (Dme)
